GO term: maintenance of protein location
Species: Mus musculus
Database: Gene Ontology annotations
Description: Any process in which a protein is maintained in a location and prevented from moving elsewhere. These include sequestration, stabilization to prevent transport elsewhere and the active retrieval of proteins that do move away.
Identifier: GO:0045185
Parent terms: is a maintenance of location; part of intracellular protein localization
Child terms with annotated genes: maintenance of protein location in cell (63)
Aspect: biological process
Evidence codes: IDA direct assay; ISO sequence orthology

Genes annotated directly (6):
- Chrd (chordin): involved in, IDA (has input Chrd) PMID:15381701
- Csprs (component of Sp100-rs): involved in, ISO
- Igsf11 (immunoglobulin superfamily, member 11): involved in, ISO
- Lgals9 (lectin, galactose binding, soluble 9): involved in, IDA (has input P4hb; occurs in T cell) PMID:21670307
- Pex5l (peroxisomal biogenesis factor 5-like): acts upstream of or within, IDA (has input Hcn1) PMID:15564593
- Sp100 (nuclear antigen Sp100): involved in, ISO

Shown not to apply (2):
- Lgals1 (lectin, galactose binding, soluble 1): involved in, IDA PMID:21670307
- Lgals3 (lectin, galactose binding, soluble 3): involved in, IDA PMID:21670307

Further genes annotated to more specific terms (61):
Txn1 Grik5 Pkp2 Pgr Tmed2 Nr5a1 Park7 Bbs4 Sorl1 Pck1 Srgn Hdac3 Sun2 Golph3 Hnrnpu Fkrp Insig1 Tspo Gja1 Akt1 Os9 Kdelr3 Kdelr2 Sun1 Mdfi
Ccdc88a Topors Sufu Skp1 Adcy6 Mprip Supt7l Hk2 Cdk5 Fam76b Hk1 Grk2 Syne1 Cd4 Cav1 Kdelr1 Ank3 Arl2 Bard1 Ciz1 Cog7 Pml Rit2 Erlec1 Insig2
Hspa5 Rer1 Taf3 Tnrc6a Frey1 Pink1 Dbn1 Rangap1 Arl2bp Taf8 Morc3
